Kinase: GRK5 (G protein-coupled receptor kinase 5)
Organism: Homo sapiens
Source: KEA3, PhosphoSitePlus 2021 library
Content: substrates from PhosphoSitePlus

Substrates (8):
- ST13 (ST13 Hsp70 interacting protein)
- MSN (moesin)
- HDAC6 (histone deacetylase 6)
- ADRB2 (adrenoceptor beta 2)
- FZD6 (frizzled class receptor 6)
- TP53 (tumor protein p53)
- GRK5 (G protein-coupled receptor kinase 5)
- SNCA (synuclein alpha)
